CDH18 (Homo sapiens): relations recorded in curated interaction databases

CDH18 interacts with CDH6 (BioGRID/HPRD) [PMID 10207020, 10861224]; CDH9 (HPRD) [PMID 10861224]; CTNNB1 (BioGRID) [PMID 10207020]; FZR1 (BioGRID) [PMID 33306668]; KERA (HPRD) [PMID 10861224]; MYOG (IntAct/BioGRID) [PMID 21988832].